Organism: Homo sapiens
Source: KEA3, STRING.bind library
Content: physical partners from STRING

Interacting proteins (69):
- A1BG-AS1 (A1BG antisense RNA 1)
- ACTG1 (actin gamma 1)
- ACTN4 (actinin alpha 4)
- AKT1 (AKT serine/threonine kinase 1)
- CCM2 (CCM2 scaffold protein)
- CD40 (CD40 molecule)
- CEP97 (centrosomal protein 97)
- CHUK (component of inhibitor of nuclear factor kappa B kinase complex)
- CNTRL (centriolin)
- DNAAF1 (dynein axonemal assembly factor 1)
- DNAAF11 (dynein axonemal assembly factor 11)
- DNAJA1 (DnaJ heat shock protein family (Hsp40) member A1)
- DNAL1 (dynein axonemal light chain 1)
- DRC3 (dynein regulatory complex subunit 3)
- FLNA (filamin A)
- GNAI2 (G protein subunit alpha i2)
- GNAI3 (G protein subunit alpha i3)
- HSP90AA1 (heat shock protein 90 alpha family class A member 1)
- HSP90AB1 (heat shock protein 90 alpha family class B member 1)
- HSPA2 (heat shock protein family A (Hsp70) member 2)
- IKBKB (inhibitor of nuclear factor kappa B kinase subunit beta)
- IKBKE (inhibitor of nuclear factor kappa B kinase subunit epsilon)
- IQGAP1 (IQ motif containing GTPase activating protein 1)
- IQGAP2 (IQ motif containing GTPase activating protein 2)
- IRAK1 (interleukin 1 receptor associated kinase 1)
- LRGUK (leucine rich repeats and guanylate kinase domain containing)
- LRRC23 (leucine rich repeat containing 23)
- LRRC43 (leucine rich repeat containing 43)
- LRRC46 (leucine rich repeat containing 46)
- LRRC49 (leucine rich repeat containing 49)
- LRRC56 (leucine rich repeat containing 56)
- LRRC61 (leucine rich repeat containing 61)
- LRRC9 (leucine rich repeat containing 9)
- LRRCC1 (leucine rich repeat and coiled-coil centrosomal protein 1)
- LRRIQ1 (leucine rich repeats and IQ motif containing 1)
- LRRIQ3 (leucine rich repeats and IQ motif containing 3)
- LRRK1 (leucine rich repeat kinase 1)
- LRRK2 (leucine rich repeat kinase 2)
- MAP2K3 (mitogen-activated protein kinase kinase 3)
- MAP2K5 (mitogen-activated protein kinase kinase 5)
- MAP3K2 (mitogen-activated protein kinase kinase kinase 2)
- MAP3K4 (mitogen-activated protein kinase kinase kinase 4)
- MAP3K7 (mitogen-activated protein kinase kinase kinase 7)
- MYH10 (myosin heavy chain 10)
- MYH9 (myosin heavy chain 9)
- MYO1A (myosin IA)
- MYO1B (myosin IB)
- MYO1C (myosin IC)
- MYO1D (myosin ID)
- MYO6 (myosin VI)
- PIDD1 (p53-induced death domain protein 1)
- PPP1R7 (protein phosphatase 1 regulatory subunit 7)
- RAC1 (Rac family small GTPase 1)
- RIPK1 (receptor interacting serine/threonine kinase 1)
- RNASEL (ribonuclease L)
- SCRIB (scribble planar cell polarity protein)
- SHANK1 (SH3 and multiple ankyrin repeat domains 1)
- SHANK2 (SH3 and multiple ankyrin repeat domains 2)
- SQSTM1 (sequestosome 1)
- TAB1 (TGF-beta activated kinase 1 (MAP3K7) binding protein 1)
- TAB2 (TGF-beta activated kinase 1 (MAP3K7) binding protein 2)
- TNF (tumor necrosis factor)
- TNFRSF1A (TNF receptor superfamily member 1A)
- TRADD (TNFRSF1A associated via death domain)
- TRAF2 (TNF receptor associated factor 2)
- TRAF6 (TNF receptor associated factor 6)
- TRAF7 (TNF receptor associated factor 7)
- YWHAB (tyrosine 3-monooxygenase/tryptophan 5-monooxygenase activation protein beta)
- YWHAE (tyrosine 3-monooxygenase/tryptophan 5-monooxygenase activation protein epsilon)

Kinase: MAP3K3 (mitogen-activated protein kinase kinase kinase 3)
